Organism: Gallus gallus
Source: miEAA, miRBase Cluster precursor

microRNAs (2):
- gga-mir-3536
- gga-mir-190b

microRNA set: chr25 2120322 2139846
